PRR14L (Homo sapiens): relations recorded in MSigDB transcription factor motif sets

PRR14L has its expression controlled by CEBPB; HNF4A; LEF1; NF1; NKX2-1; REPIN1; SREBF1; SRF.